Organism: Mus musculus
Source: MSigDB 2026.2.Mm, GO biological process

Members (45):
Cort, Cartpt, Uts2, Ghrh, Gabrb3, Cntnap2, Pmch, Ghrhr, Npas2, Drd1, Adora1, Parp1, Nr1d1, Il6, Mtnr1b, Adora2a, Drd3, Ada, Fxr1, Nps, Nlgn3, Ahcy, Casp1, Btbd9, Ptger2,
Bloc1s6, Drd2, Pln, Uts2r, Nlgn1, Ghrl, Grin2b, Per3, Kcna2, Hcrtr2, Nmu, Adrb1, Ptger3, Ptgds, Csf2, Ptger1, Opn4, Chrnb2, Alb, Ptger4

Gene set: GOBP_CIRCADIAN_SLEEP_WAKE_CYCLE
circadian sleep/wake cycle
Exact source: GO:0042745
